Organism: Mus musculus
Source: Gene Ontology annotations
Aspect: biological process
Evidence codes: IBA biological aspect of ancestor; IDA direct assay; IEA electronic annotation; IMP mutant phenotype; ISO sequence orthology; ISS sequence or structural similarity

Genes annotated directly (25):
- Frrs1l (ferric-chelate reductase 1 like): acts upstream of or within, IMP PMID:29276473
- Mef2c (myocyte enhancer factor 2C): involved in, IMP (occurs in dentate gyrus of hippocampal formation) PMID:18599438
- Prkaca (protein kinase, cAMP dependent, catalytic, alpha): involved in, ISO
- Disc1 (disrupted in schizophrenia 1): acts upstream of or within, ISO
- Grm1 (glutamate receptor, metabotropic 1): involved in, IBA; ISO
- Mapk8ip2 (mitogen-activated protein kinase 8 interacting protein 2): involved in, IMP PMID:21048139
- Syt1 (synaptotagmin I): involved in, IMP (occurs in hippocampal neuron) PMID:12526776
- Ophn1 (oligophrenin 1): acts upstream of or within, IMP PMID:19481455 | involved in, IBA
- Cln3 (CLN3 lysosomal/endosomal transmembrane protein, battenin): involved in, IMP PMID:29135436
- Gria2 (glutamate receptor, ionotropic, AMPA2 (alpha 2)): involved in, ISO
- Plppr4 (phospholipid phosphatase related 4): involved in, IMP PMID:19766573
- Tprg1l (transformation related protein 63 regulated 1 like): involved in, ISS; ISO
- Dgki (diacylglycerol kinase, iota): acts upstream of or within, IMP PMID:21119615
- Fxr1 (FMR1 autosomal homolog 1): involved in, IMP PMID:25456134
- Ucn (urocortin): involved in, ISO; IEA
- Rnf167 (ring finger protein 167): involved in, ISS; IEA; ISO
- Pnoc (prepronociceptin): involved in, ISO; IEA
- Cdk5 (cyclin dependent kinase 5): involved in, IMP (occurs in pyramidal layer of CA1; occurs in hippocampal neuron) PMID:24607229
- Lrrk2 (leucine-rich repeat kinase 2): involved in, IMP (occurs in striatum neuron) PMID:24464040
- Psen1 (presenilin 1): acts upstream of or within, IMP PMID:10097174
- Serpine2 (serine (or cysteine) peptidase inhibitor, clade E, member 2): acts upstream of or within, IMP PMID:15509762
- Dkk1 (dickkopf WNT signaling pathway inhibitor 1): involved in, IDA PMID:25318560
- Homer1 (homer scaffolding protein 1): involved in, ISS; IBA; ISO
- Cnr1 (cannabinoid receptor 1): involved in, ISO
- Nlgn3 (neuroligin 3): involved in, IMP (occurs in CA1 field of hippocampus) PMID:21808020

Genes annotated directly: involved in, IBA (9):
Grm2, Grm3, Grm4, Grm5, Grm6, Grm7, Grm8, Homer2, Homer3

Further genes annotated to more specific terms (58):
Adcyap1, Adora1, Adora2a, Atad1, Cacng2, Cacng3, Cacng4, Cacng5, Cacng7, Cacng8, Cckbr, Ccl2, Ccr2, Drd1, Drd2, Drd3, Dtnbp1, Egfr, Glul, Gria4, Grik1, Grik2, Grik3, Grin1, Grin2a,
Grin2b, Grin2c, Grin2d, Hdac6, Htr1b, Htr2a, Iqsec2, Kmo, Mdga2, Myo5a, Ngfr, Nlgn1, Nlgn2, Nps, Nrxn1, Ntrk1, Ntrk2, Oxtr, Pla2g6, Prkn, Ptger2, Ptgs2, Ptk2b, Rab3gap1, Reln,
Ror2, Shank2, Shank3, Slc38a2, Snap25, Stxbp1, Tnr, Tshz3

GO term: regulation of synaptic transmission, glutamatergic
Any process that modulates the frequency, rate or extent of glutamatergic synaptic transmission, the process of communication from a neuron to another neuron across a synapse using the neurotransmitter glutamate.
Identifier: GO:0051966
Parent terms: is a modulation of chemical synaptic transmission
Regulates: regulates synaptic transmission, glutamatergic
Child terms with annotated genes: negative regulation of synaptic transmission, glutamatergic (13); positive regulation of synaptic transmission, glutamatergic (45); regulation of glutamate secretion, neurotransmission (8)
